microRNA set: TMPRSS11D
Species: Homo sapiens
Database: miEAA, NPInter mature

microRNAs (13):
hsa-miR-100-3p, hsa-miR-144-3p, hsa-miR-1910-5p, hsa-miR-1914-3p, hsa-miR-300, hsa-miR-3173-3p, hsa-miR-381-3p, hsa-miR-4270, hsa-miR-4274, hsa-miR-4291, hsa-miR-433-3p, hsa-miR-545-3p, hsa-miR-873-5p
